Organism: Candida albicans SC5314
Source: Gene Ontology annotations
Aspect: molecular function
Evidence codes: IBA biological aspect of ancestor; IDA direct assay; IMP mutant phenotype

Genes annotated directly (1):
- ERG1: enables, IDA PMID:6378256; IDA PMID:9161422; IMP PMID:16246085; IBA

GO term: squalene monooxygenase activity
Catalysis of the reaction: H+ + NADPH + O2 + squalene = (S)-2,3-epoxysqualene + H2O + NADP+.
Identifier: GO:0004506
Synonyms: squalene,NADPH:oxygen oxidoreductase (2,3-epoxidizing) activity
Parent terms: is a oxidoreductase activity, acting on paired donors, with incorporation or reduction of molecular oxygen, reduced flavin or flavoprotein as one donor, and incorporation of one atom of oxygen
